Organism: Homo sapiens
Source: Harmonizome dataset GlyGen Glycosylated Proteins
Set type: glycan
Association: protein-ligand (chemical) associations curated from protein association studies
Measurement: association by literature curation

Genes (80):
ABLIM1 AHNAK ANK1 ATXN2L BPTF CA1 CAPZA3 CAT CDK12 CDKN2AIP CRYAA CRYAB EGR1 EIF4G1 EMSY EPB41 EPB42 ESR1 FOXO1 GATAD2B GMEB2 GSTO1 H3C1 HBA2 HBB
HCFC1 HIVEP1 IKBKB KANSL3 KRT13 KRT18 KRT8 LIN54 MAPT MEF2D MGAM NCOR1 NFRKB NUMA1 NUP153 NUP214 NUP62 NUP98 PDLIM7 PHC3 PLEKHA5 POM121 PRRC2C PSG1 QSER1
RANBP2 RAPH1 RBM14 RBM27 RGPD4 RPRD2 RRP1B SBNO1 SLC29A1 SLC2A1 SLC4A1 SNAP91 SNCA SON SPEN SPTA1 SPTB SRRM2 SYNPO TAF4 TPR UBAP2L VIM WNK1 YTHDF1
YTHDF3 ZC3H14 ZFR ZHX1 ZNF281

Gene list: G49108TO
Link: https://glygen.org/glycan/G49108TO
